Organism: Aspergillus nidulans FGSC A4
Source: Gene Ontology annotations
Aspect: biological process
Evidence codes: IBA biological aspect of ancestor

Genes annotated directly (2):
- ANIA_00418 (urea transporter ureA): involved in, IBA
- ANIA_08993 (uncharacterized protein): involved in, IBA

Further genes annotated to more specific terms (2):
- ANIA_02598 (sodium:solute symporter family protein)
- ANIA_07373 (sodium:solute symporter family protein)

GO term: spermidine transport
The directed movement of spermidine, N-(3-aminopropyl)-1,4-diaminobutane, a polyamine formed by the transfer of a propylamine group from decarboxylated S-adenosylmethionine to putrescine, into, out of or within a cell, or between cells, by means of some agent such as a transporter or pore.
Identifier: GO:0015848
Parent terms: is a polyamine transport
Child terms with annotated genes: spermidine transmembrane transport (4)
